DNA recombination
Homo sapiens, Human Protein Atlas

Genes (81):
PAGR1, LIG3, THAP9, LIG1, IHO1, NSMCE3, SPIDR, RAD52, MORF4L1, RAG1, RPA1, PAXIP1, SLX1A, XRCC6, EME2, PSMC3IP, SFPQ, YY1, MEI4, SMC5, HDGFL2, INO80C, MUS81, UCHL5, PRKDC,
INO80D, PIF1, NONO, PALB2, XRCC3, NSMCE2, ANKRD31, NFRKB, RPA2, RPA3, RAD51, HDAC10, KIN, XRCC4, H2AX, RAD51D, POLM, ACTL6A, MCRS1, DCLRE1C, XRCC2, ACTR5, EME1, C14orf39, HROB,
BRCA2, NSMCE1, RAD51AP1, SLX1B, POGZ, SLX4, RUVBL1, RAD51B, RAD51C, RUVBL2, APEX2, NSMCE4A, HMGB2, SETX, LIG4, MND1, INO80, SWSAP1, INO80E, SMC6, BRCA1, INO80B, EID3, REC114, APEX1,
ACTR8, TFPT, RAG2, XRCC5, ZSWIM7, HMGB1
